# Attention deficit hyperactivity disorder and conduct disorder

Organism: Homo sapiens
Source: Harmonizome dataset GWAS Catalog SNP-Phenotype Associations
Set type: phenotype
Association: gene-phenotype associations by manual GWAS curation
Measurement: genetic association by data aggregation from genome-wide association and other genetic association studies

disease cluster belonging to disease group psych (Genetic Association Database)

Genes (12):
PAWR, LOC101928036, KIRREL3, LOC101927062, ATP8B1, LOC101927967, PKD1L2, PKD1L3, MYRFL, RBFOX1, RGL1, PLUT

Link: https://www.ebi.ac.uk/gwas/search?query=Attention deficit hyperactivity disorder and conduct disorder
